Transcription factor: GLI3 (GLI family zinc finger 3)
Species: Homo sapiens
Database: ChEA3 tissue library, upper GI
Content: genes co-expressed with the factor in samples of this tissue

Co-expressed genes (300):
CACNA1G, ST6GALNAC5, MTERF2, PEG10, ZNF423, EAPP, MCEE, TCF21, RP11-618I10.1, GLT8D2, LURAP1L, POLR2F, ATP8A2P3, GRM7, MRFAP1L1, PRKAR2B, RAB6C, TMEM270, ITGAE, EFEMP2, SHLD3, RP11-467I20.3, KIRREL3, LRRC75B, FAAP20,
NR2F2, RPS7P10, RP11-36C20.1, CTSC, GTF3C6, COMMD6, HCFC2, AFG1L, ELP5, MCC, CRISPLD1, TM4SF18, CCDC68, HPS3, RP11-475C16.1, SPART, RNF25, TSG101, RPS27P29, CCDC174, SLITRK6, NDUFC1, RPL37P6, NFIB, RPS13,
GPR137B, NDUFAF4, NDUFB10, IL11RA, ZNF620, LUC7L2, RPL27, ZFP36L1, URGCP, SGCE, UBE2E3, NR2F1, COA1, RP4-800G7.1, AMDHD1, PBX1, NDUFS8, VSX1, AC104306.1, FGF18, SLIT2, TSHZ2, RPL27A, RP11-10F11.4, CETN2,
RPS25, MEST, COL16A1, SIRPB1, RPS3A, VCAM1, ATXN2, TIMM21, DLC1, GZF1, EMP3, CIAO2A, H4C12, OLFML3, ZNF281, ATOX1, TCEAL9, NKAIN4, SNRNP25, RPL5P17, EID1, NAP1L1, HAUS1, FSTL1, DNAJC1,
DESI2, MFAP4, EIF5AL1, SAP18, RPS27, ADAMTS12, RSRC2, RTL6, RPS15A, ZFHX4, RHOBTB3, COQ5, RAD9B, AC090602.2, MARCKS, RPL10AP6, ARSK, RO60, RPLP2, GLIPR2, DLK1, RPL37, GPR63, RPS12, SNTG1,
RPL30, RPL24, DZIP1, HMGN1, TTC3, NHERF2, RPS27A, RPL34, CYP27A1, ARNT, SEC61G, RPS23, RPS3AP25, NOVA1, CCDC8, MTF1, GUSBP3, DCN, AP000361.2, RBMS1, AIMP1, PTH1R, RPL31, ZNF143, RP11-889L3.1,
APOL5, FBXL7, PTN, GPC3, MAGED2, MDS2, TOMM7, TBX2, TOX, TPP2, RPL10A, RP11-402K9.1, ROCK2, NUDCD2, HNRNPR, GSTM5, ILKAP, CDH11, BARX1, RPL10AP3, LIPT1, NDST4, RPS16, MRFAP1, RAB34,
MEX3B, TMEM119, LMO4, LUM, ATP5F1D, AMACR, OST4, ROR2, PCDH18, MRPL10, TWSG1, RP11-140L24.3, PTX3, ROBO2, CACHD1, ATG10, EP400P1, EEF1A1P22, MTRNR2L12, RP11-51O6.1, PIN4, IGDCC4, LIG3, TCEAL8, ZEB2,
AFAP1L1, SREK1IP1, RP11-452N17.1, PMFBP1, COL5A1, MRPL57, ZNF875, SLCO1C1, LAMTOR4, MTND2P12, NMUR1, CLPP, PRPF31, CLCF1, TIMM9, DNAJB4, HOXA5, EEF1AKMT2, COX7A1, LTBP4, GNAL, BDNF, VCAN, RPL5P7, ZC3H3,
RPL18, TPTE2P1, RPS7, MAP7D3, PMS2P2, WHR1, SLIRP-OT1, RPL5, EEF1AKMT3, HSPA12B, C15orf61, HNRNPA1, EIF3E, EMC3, SH3BGRL, MMP23B, CPED1, TMEM243, RP11-270C12.3, KATNBL1, TTC31, COPS4, SNRNP27, EARS2, WT1,
SPON2, RPS5, RPS28, LRRC17, SNRPD2, RPS11, KERA, WBP4, ADAMTS20, SYDE1, RCN3, RP11-348H3.2, RRAS, SUB1P4, RPL37A, POLRMT, CPXM1, SAMD14, CEP57, ACAA2, HOXA2, RP11-43P5.1, SEM1, MTRF1LP1, NFIA,
RPL7P6, SEC31A, ATRX, AP2S1, FBN3, CHCHD2P3, AC111200.2, RIMKLB, MAGOHB, PMF1, APPBP2, CNTLN, SNAI2, NDUFA11, POLR2G, ZNF560, CTC-359D24.3, SSR3, EEF1GP8, PLEKHA5, RP11-16E23.4, MMP2, TRPM1, AR, RPLP1
